# alternative mRNA splicing, via spliceosome

Organism: Saccharomyces cerevisiae S288C
Source: Gene Ontology annotations
Aspect: biological process
Evidence codes: IBA biological aspect of ancestor

The process of generating multiple mRNA molecules from a given set of exons by differential use of exons from the primary transcript(s) to form multiple mature mRNAs that vary in their exon composition.

Genes annotated directly (1):
- DBP2 (DEAD-box ATP-dependent RNA helicase DBP2): involved in, IBA

Identifier: GO:0000380
Synonyms: alternative nuclear mRNA splicing, via spliceosome
Parent terms: is a mRNA splicing, via spliceosome
